Organism: Homo sapiens
Source: miEAA, NPInter precursor

microRNAs (1):
hsa-mir-194-2

microRNA set: NONHSAG031255
